# dysmetria

Organism: Mus musculus
Source: Mouse Genome Informatics, Mammalian Phenotype annotations of single-gene genotypes

an inability to control the range of motion, typified by under- or over-shooting the intended position with the hand, arm, leg or eye

Genes whose perturbation gives this phenotype (3):
- Atcay (ATCAY kinesin light chain interacting caytaxin): Atcay<m1Btlr>/Atcay<m1Btlr>
- nma (neuromuscular ataxia): nma/nma PMID:11003693
- Sptbn4 (spectrin beta, non-erythrocytic 4): Sptbn4<tm1Msol>/Sptbn4<tm1Msol> PMID:15381686

Identifier: MP:0003314
Parent terms: is a abnormal motor coordination/balance
